Trametes versicolor: curated Gene Ontology annotations
Source: UniProt-GOA
Evidence codes: EXP inferred from experiment; ISS sequence or structural similarity

hydroquinone:oxygen oxidoreductase activity (molecular function, GO:0052716)
- LCC4 (Laccase-4): enables, ISS
- LCC5 (Laccase-5): enables, ISS
- LCC2 (Laccase-2): enables, ISS

extracellular region (cellular component, GO:0005576)
- LCC4: located in, ISS
- LCC5: located in, ISS
- LCC2: located in, EXP PMID:12163489
